# Transport of bile salts and organic acids metal ions and amine compounds

Organism: Homo sapiens
Source: miEAA, miRPathDB Reactome mature

microRNAs (5):
hsa-miR-126-3p, hsa-miR-4789-3p, hsa-miR-6744-5p, hsa-miR-6853-5p, hsa-miR-7160-3p
